# mesendoderm migration

Organism: Mus musculus
Source: Gene Ontology annotations
Aspect: biological process
Evidence codes: ISS sequence or structural similarity

The process in which the population of cells that make up a mesendoderm undergo directed movement. The mesendoderm is the epithelial tissue that gives rise to both mesoderm and endoderm.

Genes annotated directly (1):
- Apela (apelin receptor early endogenous ligand): involved in, ISS

Further genes annotated to more specific terms (1):
- Fgf8 (fibroblast growth factor 8)

Identifier: GO:0090133
Parent terms: is a epithelium migration; part of gastrulation; part of mesendoderm development
Child terms with annotated genes: cell migration involved in mesendoderm migration (2)
